chloride:proton antiporter activity
Danio rerio, Gene Ontology annotations

Enables the transfer of a solute or solutes from one side of a membrane to the other according to the reaction: chloride(out) + proton(in) = chloride(in) + proton(out).

Identifier: GO:0062158
Parent terms: is a solute:inorganic anion antiporter activity; is a proton transmembrane transporter activity; is a chloride transmembrane transporter activity
Aspect: molecular function
Evidence codes: IEA electronic annotation

Genes annotated directly (1):
- clcn3 (Cl-/H+ antiporter 3): enables, IEA
